# cellular response to ATP

Organism: Xenopus laevis
Source: Gene Ontology annotations
Aspect: biological process
Evidence codes: IDA direct assay

Any process that results in a change in state or activity of a cell (in terms of movement, secretion, enzyme production, gene expression, etc.) as a result of an ATP (adenosine 5'-triphosphate) stimulus.

Genes annotated directly (1):
- p2ry11.L (purinergic receptor P2Y, G-protein coupled, 11 L homeolog): acts upstream of or within, IDA PMID:17977530

Identifier: GO:0071318
Synonyms: cellular response to adenosine 5'-triphosphate; cellular response to adenosine triphosphate
Parent terms: is a response to ATP; is a cellular response to nitrogen compound; is a cellular response to oxygen-containing compound
